Disease: impaired intellectual development and distinctive facial features with or without cardiac defects
Species: Rattus norvegicus
Database: Alliance of Genome Resources disease annotations
Description: A syndromic intellectual disability characterized by mild-to-profound developmental delay, intellectual disability, speech delay, hypotonia, variable congenital heart defects, and distinctive dysmorphic facial features including frontal bossing, upslanting palpebral fissures, depressed nasal bridge with bulbous tip, and macrostomia that has material basis in heterozygous mutation in the MED13L gene on chromosome 12q24.
Identifier: DOID:0070776
Synonyms: Asadollahi-Rauch syndrome; cardiac anomalies - developmental delay - facial dysmorphism syndrome; impaired intellectual development and distinctive facial features with or without cardiac defects; MED13L-related intellectual disability; MED13L syndrome; mental retardation and distinctive facial features with or without cardiac defects
Parent terms: is a autosomal recessive disease; is a syndromic intellectual disability; is a congenital heart disease; is a Facies; is a Craniofacial Abnormalities
Evidence codes: IEA electronic annotation

Associated genes (1):
- Med13l (mediator complex subunit 13L): implicated via orthology, IEA based on MED13L (Hsa), Med13l (Mmu)
